# CTP catabolic process (GO:0006254)

Organism: Mus musculus
Source: miEAA, GO Annotations indirect mature

microRNAs (6):
mmu-miR-124-3p, mmu-miR-149-5p, mmu-miR-17-5p, mmu-miR-19b-3p, mmu-miR-26a-5p, mmu-miR-758-3p
